Organism: Mus musculus
Source: miEAA, miRTarBase mature

microRNAs (1):
- mmu-miR-132-3p

microRNA set: Ache
